CSK (C-terminal Src kinase)
Homo sapiens, KEA3, PhosphoSitePlus 2021 library

Content: substrates from PhosphoSitePlus

Substrates (6):
SRC, PTPRC, YES1, HCK, LCK, FYN
